Gene set: recombinase
Species: Homo sapiens
Database: Harmonizome dataset GeneRIF Biological Term Annotations
Set type: biological term
Association: gene-biological term associations from literature-supported statements describing functions of genes
Measurement: association by literature curation

Genes (18):
- RAD51C (RAD51 paralog C)
- RAD52 (RAD52 DNA repair protein)
- MDC1 (mediator of DNA damage checkpoint 1)
- BCL6 (BCL6 transcription repressor)
- RAD51 (RAD51 recombinase)
- RECQL5 (RecQ like helicase 5)
- RAG1 (recombination activating 1)
- RAD51AP1 (RAD51 associated protein 1)
- CD207 (CD207 molecule)
- SFPQ (splicing factor proline and glutamine rich)
- RAG2 (recombination activating 2)
- DMC1 (DNA meiotic recombinase 1)
- PALB2 (partner and localizer of BRCA2)
- RAD51B (RAD51 paralog B)
- BRCA2 (BRCA2 DNA repair associated)
- ABCG2 (ATP binding cassette subfamily G member 2 (JR blood group))
- BRCA1 (BRCA1 DNA repair associated)
- XRCC2 (X-ray repair cross complementing 2)
